DG(22:2n6/0:0/22:4n6)
Homo sapiens, Harmonizome dataset HMDB Metabolites of Enzymes

Link: http://www.hmdb.ca/metabolites/HMDB56343
Set type: metabolite
Association: protein-metabolite associations by manual literature curation
Measurement: association by literature curation

Genes (108):
- ARHGAP45 (Rho GTPase activating protein 45)
- RASGRP4 (RAS guanyl releasing protein 4)
- PLCB4 (phospholipase C beta 4)
- DGAT1 (diacylglycerol O-acyltransferase 1)
- CEL (carboxyl ester lipase)
- ROCK1 (Rho associated coiled-coil containing protein kinase 1)
- PLCD3 (phospholipase C delta 3)
- VAV2 (vav guanine nucleotide exchange factor 2)
- CDS1 (CDP-diacylglycerol synthase 1)
- PRKCZ (protein kinase C zeta)
- ARHGAP29 (Rho GTPase activating protein 29)
- DGKA (diacylglycerol kinase alpha)
- PLPP1 (phospholipid phosphatase 1)
- DGKH (diacylglycerol kinase eta)
- DAGLB (diacylglycerol lipase beta)
- DGKE (diacylglycerol kinase epsilon)
- PRKCA (protein kinase C alpha)
- RASSF1 (Ras association domain family member 1)
- PNLIPRP3 (pancreatic lipase related protein 3)
- PLCB3 (phospholipase C beta 3)
- PRKCH (protein kinase C eta)
- DGAT2L6 (diacylglycerol O-acyltransferase 2 like 6)
- KSR2 (kinase suppressor of ras 2)
- TRPC6 (transient receptor potential cation channel subfamily C member 6)
- DGKK (diacylglycerol kinase kappa)
- PLCZ1 (phospholipase C zeta 1)
- PRKD3 (protein kinase D3)
- DEF8 (differentially expressed in FDCP 8 homolog)
- PITPNM1 (phosphatidylinositol transfer protein membrane associated 1)
- PLCH2 (phospholipase C eta 2)
- PLCB1 (phospholipase C beta 1)
- PNPLA4 (patatin like domain 4, phospholipase and triacylglycerol lipase)
- PLCB2 (phospholipase C beta 2)
- GAL3ST1 (galactose-3-O-sulfotransferase 1)
- PRKD1 (protein kinase D1)
- DGKG (diacylglycerol kinase gamma)
- DGKB (diacylglycerol kinase beta)
- CIT (citron rho-interacting serine/threonine kinase)
- PNLIPRP2 (pancreatic lipase related protein 2 (gene/pseudogene))
- CDS2 (CDP-diacylglycerol synthase 2)
- UNC13A (unc-13 homolog A)
- SLC27A1 (solute carrier family 27 member 1)
- PCYT1A (phosphate cytidylyltransferase 1A, choline)
- SGMS1 (sphingomyelin synthase 1)
- PRKD2 (protein kinase D2)
- AWAT1 (acyl-CoA wax alcohol acyltransferase 1)
- PLPP2 (phospholipid phosphatase 2)
- RASGRP1 (RAS guanyl releasing protein 1)
- RASGRP2 (RAS guanyl releasing protein 2)
- ARHGEF28 (Rho guanine nucleotide exchange factor 28)
- LIPG (lipase G, endothelial type)
- SGMS2 (sphingomyelin synthase 2)
- CHPT1 (choline phosphotransferase 1)
- DGKQ (diacylglycerol kinase theta)
- PRKCG (protein kinase C gamma)
- AWAT2 (acyl-CoA wax alcohol acyltransferase 2)
- LIPF (lipase F, gastric type)
- LIPE (lipase E, hormone sensitive type)
- ARAF (A-Raf proto-oncogene, serine/threonine kinase)
- PLCH1 (phospholipase C eta 1)
- AGK (acylglycerol kinase)
- PLCD4 (phospholipase C delta 4)
- GMIP (GEM interacting protein)
- DGAT2 (diacylglycerol O-acyltransferase 2)
- DAGLA (diacylglycerol lipase alpha)
- PLCG1 (phospholipase C gamma 1)
- PNPLA3 (patatin like domain 3, 1-acylglycerol-3-phosphate O-acyltransferase)
- UNC13C (unc-13 homolog C)
- DGKI (diacylglycerol kinase iota)
- STAC3 (SH3 and cysteine rich domain 3)
- UNC13B (unc-13 homolog B)
- VAV3 (vav guanine nucleotide exchange factor 3)
- PLEKHM1 (pleckstrin homology and RUN domain containing M1)
- MYO9B (myosin IXB)
- ARHGEF2 (Rho/Rac guanine nucleotide exchange factor 2)
- CDIPT (CDP-diacylglycerol--inositol 3-phosphatidyltransferase)
- PNLIPRP1 (pancreatic lipase related protein 1)
- CDC42BPA (CDC42 binding protein kinase alpha)
- PRKCB (protein kinase C beta)
- PRKCE (protein kinase C epsilon)
- CDC42BPG (CDC42 binding protein kinase gamma)
- BRAF (B-Raf proto-oncogene, serine/threonine kinase)
- TRPC3 (transient receptor potential cation channel subfamily C member 3)
- RAPGEF2 (Rap guanine nucleotide exchange factor 2)
- KSR1 (kinase suppressor of ras 1)
- MOGAT2 (monoacylglycerol O-acyltransferase 2)
- MOGAT1 (monoacylglycerol O-acyltransferase 1)
- ROCK2 (Rho associated coiled-coil containing protein kinase 2)
- PLPP3 (phospholipid phosphatase 3)
- PLCG2 (phospholipase C gamma 2)
- PNPLA2 (patatin like domain 2, triacylglycerol lipase)
- PRKCQ (protein kinase C theta)
- DGKD (diacylglycerol kinase delta)
- PLEKHM3 (pleckstrin homology domain containing M3)
- PRKCD (protein kinase C delta)
- PGS1 (phosphatidylglycerophosphate synthase 1)
- LPL (lipoprotein lipase)
- LIPC (lipase C, hepatic type)
- TRPC7 (transient receptor potential cation channel subfamily C member 7)
- RAF1 (Raf-1 proto-oncogene, serine/threonine kinase)
- AKAP13 (A-kinase anchoring protein 13)
- PRKCI (protein kinase C iota)
- TNS2 (tensin 2)
- MOGAT3 (monoacylglycerol O-acyltransferase 3)
- PLCE1 (phospholipase C epsilon 1)
- CDC42BPB (CDC42 binding protein kinase beta)
- PLCD1 (phospholipase C delta 1)
- PNLIP (pancreatic lipase)
